# ARNT2 (aryl hydrocarbon receptor nuclear translocator 2)

Organism: Homo sapiens
Source: ChEA3, GTEx co-expression library
Content: the 300 genes whose expression follows the factor's most closely across GTEx samples

Co-expressed genes (300):
PPP2R2B, CTNND2, FOXG1, ADGRB2, CTNNA2, GRIA3, SHISA7, SMIM45, GABRA2, ASPNAT, SNX32, ASTN1, ELFN2, FAM171B, ADGRB1, SNPH, PPP2R2C, GNAO1, SLC1A2, NRG3, DPF1, CASKIN1, TSPAN7, SLC6A1, DCLK2,
ARF3, RIMS4, LMTK3, FBXL16, CSPG5, NCAN, DLGAP3, KBTBD11, LINC01122, JPH3, ANKS1B, KCNQ3, LRRC4B, FAIM2, CACNG3, SNTG1, GRIN2B, GRM3, JAKMIP1, CIT, HHIPL1, DLG4, AJAP1, BRINP1, KCNIP1,
DLG2, MAP3K10, FMN2, HCN2, SYT11, SLC25A23, CADM2, SH2D5, PIANP, LGI1, MIR9-2HG, SERP2, LRRC7, KIRREL3, LANCL2, LSAMP, NR2E1, ABI2, CELF5, FAM168A, CYP46A1, THRA, MAP1A, PLPPR5, C2orf80,
CHST10, BRSK1, MGAT5B, BAALC, CA11, CDIP1, MAPK10, STK32C, OMG, SNN, CACNG7, CDK5, IDS, PACSIN1, KIF1A, CAMK1G, LRRTM2, MORN4, POU3F3, KCNK4, HSD11B1L, PCYT1B, SEPTIN3, CHST1, BAIAP2-DT,
CDH4, PALM, SEPTIN5, STMN3, NIM1K, ACBD7, NECAB2, CSMD1, BRINP2, NRSN2, NCS1, PPFIA2, HEPACAM, NRSN1, JPH4, PSD2, DCX, BTBD9, NLGN3, NPAS3, PSD, LRRC4C, GRIA2, CHRNB2, KCNF1,
TTYH1, GRID1, MT3, APBA1, PPP1R16B, DLGAP2, FXYD7, TPPP, KIAA0319, ACTR3B, CPNE6, ATCAY, CAMKV, CSMD3, EPB41L1, BCAN, POU3F2, CHN1, NTRK2, CTXN1, APC2, AK5, GRIN1, NCAM2, KCNH3,
MLC1, TAGLN3, LRTM2, MED29, WSB2, B3GAT1, DCTN1-AS1, ADCYAP1R1, CDH8, FAM171A1, RAB6B, VSTM2B, PPP3R1, PLPPR3, GPC5, KIF3C, DEAF1, CPE, PHYHIPL, WASF3, CSRNP3, GABRG1, ITPKA, NRCAM, SFXN5,
FAM107A, SCG3, NYAP1, CCDC106, TTBK1, MIR9-1HG, RAB40B, GABRB3, YWHAE, PPP4R4, KIF5A, NSG2, SCD5, DDAH1, SYT5, ASIC1, PCDH9, ATP1A2, PHACTR3, FRMPD4, CACNA1E, CALM3, ARHGEF9, PTPRZ1, EFNB3,
GABRA4, LIN28B-AS1, SLC1A3, RGS20, MCF2L2, AMZ1, LINC01114, GABBR1, GNB1, DLL3, RGS7, PRMT8, YJEFN3, RUNDC3A, NECAB1, HABP4, PDZD4, TMEFF1, DSCAM, PNMA2, DACH2, PLPPR4, CDH20, ASPHD1, ATP9A,
NGRN, PANTR1, LRRTM1, PTPRN2, ABR, ADORA1, ABHD8, RNF208, VSTM2A, MAP2, CDH9, PRKCG, MAGI2, NR4A2, RASL10A, GRIK4, CAMK2N1, CEND1, CEP15, LHX2, NORAD, FBXO41, CGREF1, VXN, BEX4,
CACNG4, GAD1, BRD3OS, GPR37L1, CPLX1, MMP17, CDK5R2, WNT10B, GPRC5B, GNG3, DPP10, SORCS3, C1QTNF4, GAREM2, SLITRK2, ZNF365, STOX1, PCDH8, GPM6B, MYT1L, AQP4, CHRM1, EPHX4, THY1, RAB3A,
AIFM3, ARL3, OSTM1-AS1, FBXO2, SOWAHA, HPCAL4, IL17D, LZTS1, TMEM132B, SLC35F1, ARHGEF4, MEGF8, NDP, PLPPR1, FKBP1B, GLRB, PTPRA, SOX2, FRRS1L, SOX1-OT, OBI1-AS1, LMF1, PFN2, ICAM5, ATP6V1H
